Disease: long QT syndrome 8
Species: Mus musculus
Database: Alliance of Genome Resources disease annotations
Description: A long QT syndrome characterized by a prolonged QT interval and polymorphic ventricular tachycardia (torsades de pointes) that has material basis in heterozygous mutation in the CACNA1C gene on chromosome 12p13.33.
Identifier: DOID:0110649
Synonyms: LQT8
Parent terms: is a autosomal dominant disease; is a long QT syndrome
Evidence codes: IEA electronic annotation

Associated genes (1):
- Cacna1c (calcium channel, voltage-dependent, L type, alpha 1C subunit): implicated via orthology, IEA based on CACNA1C (Hsa)
